Gene list: GPCRs other
Species: Homo sapiens
Database: Harmonizome dataset WikiPathways Pathways 2024
Link: https://www.wikipathways.org/pathways/WP117.html
Set type: pathway
Association: protein-pathway associations from curated pathways
Measurement: association by literature curation

Genes (91):
CELSR2 GPR176 GPR62 ALG6 LTB4R2 OR10A5 ADGRF5 GPR88 SMO EDNRA OR7E24 GPR83 UTS2R OR3A3 OR7A17 TAAR5 ADORA3 S1PR1 LGR6 OR6C3 CCKBR ADGRE2 GPR17 OR5AC2 HTR1F
CXCR3 FSHR CELSR3 GNRHR CELSR1 ADGRL3 VN1R1 ADGRV1 OR1F1 P2RY13 CNR1 GPR135 ADGRD1 RXFP3 OR1N1 GPR183 OR2A4 GHRHR OR2F1 HRH4 OR10A2 GPR84 C5AR2 MCHR2 ACKR1
GRM1 DRD4 HTR2A ADGRG1 OR6C2 GPR132 GRM8 HTR7 ADRA1D GPR162 GPR143 CXCR2 PTGFR GRPR CXCR1 CHRM3 NTSR1 OR8G1 ADGRL2 ADRB2 TAAR2 OR1G1 ADORA2A ADGRE3 GPR18
CCR5 GPR55 OR2A5 OR2H1 OR2M4 RXFP1 DRD3 PROKR2 OR1E1 CHRM2 GPR61 F2R OR3A1 P2RY11 SSTR2 OR2B6
